Relations of Homo sapiens GALNT12 in curated interaction databases, through Pathway Commons

GALNT12 interacts with A2M (IntAct/BioGRID) [PMID 28514442, 33961781]; ADAM33 (IntAct/BioGRID) [PMID 28514442, 33961781]; APP (BioGRID) [PMID 21832049]; ASGR1 (BioGRID) [PMID 33961781]; ASIC4 (BioGRID) [PMID 33961781]; B3GNT3 (IntAct/BioGRID) [PMID 26186194, 28514442]; BMPR1A (IntAct/BioGRID) [PMID 24412244]; BRICD5 (BioGRID) [PMID 33961781]; BTC (BioGRID) [PMID 33961781]; BUB1 (IntAct/BioGRID) [PMID 24412244]; CD1A (BioGRID) [PMID 33961781]; CD1B (IntAct/BioGRID) [PMID 26186194, 28514442, 33961781]; CD8B (BioGRID) [PMID 33961781]; CDH1 (IntAct/BioGRID) [PMID 24412244]; CDKN2A (IntAct/BioGRID) [PMID 24412244]; CEACAM8 (BioGRID) [PMID 33961781]; CFC1 (BioGRID) [PMID 33961781]; CHRNA1 (BioGRID) [PMID 33961781]; CHRNB4 (BioGRID) [PMID 33961781]; CHST8 (IntAct/BioGRID) [PMID 26186194, 28514442, 33961781]; CLEC12B (BioGRID) [PMID 33961781]; CST11 (BioGRID) [PMID 33961781]; CXCL16 (BioGRID) [PMID 33961781]; DKKL1 (BioGRID) [PMID 33961781]; DNAJB9 (BioGRID) [PMID 33961781].
GALNT12 interacts with ECEL1 (BioGRID) [PMID 33961781]; EFNB1 (BioGRID) [PMID 33961781]; ELSPBP1 (BioGRID) [PMID 33961781]; FBXW7 (IntAct/BioGRID) [PMID 24412244]; FUT3 (IntAct/BioGRID) [PMID 28514442]; GAL3ST2 (BioGRID) [PMID 33961781]; GALNT7 (IntAct/BioGRID) [PMID 28514442, 33961781]; GINM1 (BioGRID) [PMID 26186194]; GPIHBP1 (BioGRID) [PMID 33961781]; GZMH (BioGRID) [PMID 33961781]; HLA-DQA1 (BioGRID) [PMID 33961781]; HLA-E (IntAct/BioGRID) [PMID 26186194, 28514442, 33961781]; HPX (IntAct/BioGRID) [PMID 26186194, 28514442, 33961781]; IDS (BioGRID) [PMID 33961781]; KCNA4 (BioGRID) [PMID 33961781]; KLRC1 (BioGRID) [PMID 33961781]; LAMP3 (IntAct/BioGRID) [PMID 28514442, 33961781]; LMBR1L (BioGRID) [PMID 31073040]; LYPD4 (IntAct/BioGRID) [PMID 28514442, 33961781]; LYZL1 (BioGRID) [PMID 33961781]; MGAT4C (IntAct/BioGRID) [PMID 28514442, 33961781]; MLH3 (IntAct/BioGRID) [PMID 24412244]; MPPE1 (IntAct/BioGRID) [PMID 28514442, 33961781]; MSH2 (IntAct/BioGRID) [PMID 24412244]; MUC1 (BioGRID/HPRD) [PMID 12135769].
GALNT12 interacts with MUC2 (HPRD) [PMID 12135769]; MUC5AC (BioGRID) [PMID 12135769]; MUC7 (HPRD) [PMID 12135769]; NAAA (BioGRID) [PMID 33961781]; NRG1 (BioGRID) [PMID 33961781]; OBI1 (BioGRID) [PMID 33961781]; ODAPH (IntAct/BioGRID) [PMID 28514442]; OIT3 (BioGRID) [PMID 33961781]; PDGFRA (BioGRID) [PMID 33961781]; PDPN (BioGRID) [PMID 33961781]; PI15 (BioGRID) [PMID 33961781]; PIANP (IntAct/BioGRID) [PMID 28514442, 33961781]; PIK3CA (IntAct/BioGRID) [PMID 24412244]; PMS2 (IntAct/BioGRID) [PMID 24412244]; PNLDC1 (IntAct/BioGRID) [PMID 28514442]; PRG2 (BioGRID) [PMID 33961781]; PRKN (BioGRID) [PMID 35256949]; PTPRA (IntAct/BioGRID) [PMID 28514442, 33961781]; RAB3GAP1 (BioGRID) [PMID 33961781]; RB1 (IntAct/BioGRID) [PMID 24412244]; RICTOR (BioGRID) [PMID 33961781]; RXYLT1 (IntAct/BioGRID) [PMID 28514442]; SAAL1 (BioGRID) [PMID 33961781]; SCGB2A2 (BioGRID) [PMID 33961781]; SDF2L1 (BioGRID) [PMID 33961781].
GALNT12 interacts with SERPING1 (BioGRID) [PMID 33961781]; SIRPD (BioGRID) [PMID 33961781]; SPN (BioGRID) [PMID 33961781]; SRC (IntAct/BioGRID) [PMID 24412244]; ST3GAL3 (BioGRID) [PMID 33961781]; TANGO6 (BioGRID) [PMID 33961781]; TCTN2 (IntAct/BioGRID) [PMID 28514442]; TFR2 (BioGRID) [PMID 33961781]; TMEM106A (BioGRID) [PMID 33961781]; TMEM25 (BioGRID) [PMID 26186194]; TMPRSS11B (IntAct/BioGRID) [PMID 28514442]; TTYH1 (BioGRID) [PMID 33961781]; TUBA1A (BioGRID) [PMID 33961781]; XRCC1 (BioGRID) [PMID 12135769].